compound 13c [PMID: 20684591]
Homo sapiens, Probes & Drugs

Targets (5):
- ADRB1 (adrenoceptor beta 1): biochemical pActivity 5.63
- PRKCA (protein kinase C alpha): biochemical pActivity 6.0
- PRKCD (protein kinase C delta): biochemical pActivity 6.05
- PRKD1 (protein kinase D1): inhibitor; biochemical pActivity 9.22
- PRKD2 (protein kinase D2): biochemical pActivity 8.7
